regulation of humoral immune response mediated by circulating immunoglobulin
Homo sapiens, Harmonizome dataset GO Biological Process Annotations

Any process that modulates the frequency, rate, or extent of a humoral immune response mediated by circulating immunoglobulin. (Gene Ontology, GO_0002923)

Link: http://amigo.geneontology.org/amigo/term/GO:0002923
Set type: biological process
Association: gene-biological process associations from curated gene annotations
Measurement: association by literature curation

Genes (10):
FCER2, C4BPA, FOXJ1, C4BPB, CR1, TNF, PTPN6, NOD2, HPX, LTA
